Relations of Homo sapiens SSU72 in MSigDB transcription factor motif sets, through Pathway Commons

SSU72 has its expression controlled by ELK1; TFDP1.